Disease: Seborrheic dermatitis
Species: Homo sapiens
Database: DisGeNET, all sources
UMLS: C0036508
Class: Disease or Syndrome

Score 0.1 to 0.3 (26):
- ARVCF (ARVCF delta catenin family member)
- BTD (biotinidase)
- COMT (catechol-O-methyltransferase)
- GP1BB (glycoprotein Ib platelet subunit beta)
- GRM3 (glutamate metabotropic receptor 3)
- HPGD (15-hydroxyprostaglandin dehydrogenase)
- IL7 (interleukin 7)
- PIK3CA (phosphatidylinositol-4,5-bisphosphate 3-kinase catalytic subunit alpha)
- RREB1 (ras responsive element binding protein 1)
- SLCO2A1 (solute carrier organic anion transporter family member 2A1)
- TBX1 (T-box transcription factor 1)
- HIRA (histone cell cycle regulator)
- UFD1 (ubiquitin recognition factor in ER associated degradation 1)
- XPA (XPA, DNA damage recognition and repair factor)
- SEC24C (SEC24 homolog C, COPII component)
- RBM8A (RNA binding motif protein 8A)
- CIB1 (calcium and integrin binding 1)
- TRAF3IP2 (TRAF3 interacting protein 2)
- TMC6 (transmembrane channel like 6)
- MCCC2 (methylcrotonyl-CoA carboxylase subunit 2)
- ZNF750 (zinc finger protein 750)
- CARMIL2 (capping protein regulator and myosin 1 linker 2)
- TMC8 (transmembrane channel like 8)
- JMJD1C (jumonji domain containing 1C)
- ELAPOR2 (endosome-lysosome associated apoptosis and autophagy regulator family member 2)
- MAST4 (microtubule associated serine/threonine kinase family member 4)

Score below 0.1, mostly text-mined (13):
- ATOD1 (Dermatitis, atopic)
- MPZL3 (myelin protein zero like 3)
- GABPA (GA binding protein transcription factor subunit alpha)
- IL1A (interleukin 1 alpha)
- IL1B (interleukin 1 beta)
- CXCL8 (C-X-C motif chemokine ligand 8)
- IL17A (interleukin 17A)
- NFE2L2 (NFE2 like bZIP transcription factor 2)
- POMC (proopiomelanocortin)
- TNF (tumor necrosis factor)
- TNFSF13 (TNF superfamily member 13)
- ANP32B (acidic nuclear phosphoprotein 32 family member B)
- EPGN (epithelial mitogen)
